Organism: Homo sapiens
Source: miEAA, miRWalk GO mature

microRNAs (18):
- hsa-miR-22-3p
- hsa-miR-27b-3p
- hsa-miR-155-5p
- hsa-miR-145-5p
- hsa-miR-9-5p
- hsa-miR-204-5p
- hsa-miR-200c-3p
- hsa-miR-148b-3p
- hsa-miR-203a-3p
- hsa-miR-124-3p
- hsa-miR-1-3p
- hsa-miR-224-5p
- hsa-miR-199a-5p
- hsa-miR-20a-5p
- hsa-miR-17-5p
- hsa-miR-335-5p
- hsa-miR-146a-5p
- hsa-miR-186-5p

microRNA set: GO0090023 positive regulation of neutrophil chemotaxis
